TACO1
Homo sapiens, Harmonizome dataset Pathway Commons Protein-Protein Interactions

translational activator of mitochondrially encoded cytochrome c oxidase I. This gene encodes a mitochondrial protein that function as a translational activator of mitochondrially-encoded cytochrome c oxidase 1. Mutations in this gene are associated with Leigh syndrome.[provided by RefSeq, Mar 2010] (NCBI Entrez Gene Database, 51204)

Link: http://www.ncbi.nlm.nih.gov/gene/51204
Set type: interacting protein
Association: protein-protein associations from low-throughput or high-throughput protein-protein interaction data
Measurement: association by data aggregation

Genes (13):
- SEC22B (SEC22 homolog B, vesicle trafficking protein)
- SUMO2 (small ubiquitin like modifier 2)
- COA3 (cytochrome c oxidase assembly factor 3)
- HNF4A (hepatocyte nuclear factor 4 alpha)
- MDM2 (MDM2 proto-oncogene)
- NHERF2 (NHERF family PDZ scaffold protein 2)
- CYCS (cytochrome c, somatic)
- HPDL (4-hydroxyphenylpyruvate dioxygenase like)
- SURF1 (SURF1 cytochrome c oxidase assembly factor)
- FTSJ1 (FtsJ RNA 2'-O-methyltransferase 1)
- APP (amyloid beta precursor protein)
- UBC (ubiquitin C)
- SAT1 (spermidine/spermine N1-acetyltransferase 1)
